Organism: Homo sapiens
Source: Rat Genome Database disease ontology annotations
Evidence codes: IAGP association of genotype and phenotype

Genes annotated directly (1):
- LSS (lanosterol synthase): IAGP from ClinVar; IAGP from OMIM; IAGP from ClinVar PMID:25741868

Disease: hypotrichosis 14
A hypotrichosis that is characterized by sparse to absent lanugo-like scalp hair, sparse and brittle eyebrows, and sparse eyelashes and body hair and that has material basis in homozygous or compound heterozygous mutation in the LSS gene on chromosome 21q22.
Identifier: DOID:0080582
Synonyms: HYPT14
Parent terms: is a hypotrichosis
